Relations of Homo sapiens GAGE5 in curated interaction databases, through Pathway Commons

GAGE5 interacts with ARGLU1 (BioGRID) [PMID 33961781]; CACTIN (BioGRID) [PMID 33961781]; CSNK1G3 (BioGRID) [PMID 33961781]; CWC25 (BioGRID) [PMID 33961781]; DDX46 (BioGRID) [PMID 33961781]; DIDO1 (BioGRID) [PMID 33961781]; EEPD1 (BioGRID) [PMID 33961781]; EFR3A (BioGRID) [PMID 33961781]; ELOA (BioGRID) [PMID 33961781]; GMCL1 (IntAct/BioGRID) [PMID 21516116, 25416956, 32296183]; GMCL2 (IntAct/BioGRID) [PMID 16189514, 21516116, 25416956]; GTF2IRD1 (BioGRID) [PMID 33961781]; LRCH3 (BioGRID) [PMID 33961781]; MAP3K20 (BioGRID) [PMID 33961781]; MPRIP (BioGRID) [PMID 33961781]; MYH14 (BioGRID) [PMID 33961781]; MYH9 (BioGRID) [PMID 33961781]; MYO1D (BioGRID) [PMID 33961781]; MYO1E (BioGRID) [PMID 33961781]; MYO5A (BioGRID) [PMID 33961781]; MYO5B (BioGRID) [PMID 33961781]; MYO5C (BioGRID) [PMID 33961781]; NSRP1 (BioGRID) [PMID 33961781]; PHF3 (BioGRID) [PMID 33961781]; PPHLN1 (BioGRID) [PMID 33961781].
GAGE5 interacts with PPP1R12A (BioGRID) [PMID 33961781]; PRRC2A (BioGRID) [PMID 33961781]; RAI14 (BioGRID) [PMID 33961781]; RBM25 (BioGRID) [PMID 33961781]; RBM6 (BioGRID) [PMID 33961781]; RBMXL1 (BioGRID) [PMID 33961781]; RP9 (BioGRID) [PMID 33961781]; RRP1 (BioGRID) [PMID 33961781]; RRP36 (BioGRID) [PMID 33961781]; SCAF4 (BioGRID) [PMID 33961781]; SLTM (BioGRID) [PMID 33961781]; SNIP1 (BioGRID) [PMID 33961781]; SUGP1 (BioGRID) [PMID 33961781]; SVIL (BioGRID) [PMID 33961781]; TERF2IP (IntAct/BioGRID) [PMID 21044950]; TJP2 (BioGRID) [PMID 33961781]; TMOD2 (BioGRID) [PMID 33961781]; TPX2 (BioGRID) [PMID 33961781]; TRIOBP (BioGRID) [PMID 33961781]; UACA (BioGRID) [PMID 33961781]; UTP11 (BioGRID) [PMID 33961781]; WBP11 (BioGRID) [PMID 33961781]; ZC3H13 (BioGRID) [PMID 33961781]; ZC3H4 (BioGRID) [PMID 33961781]; ZNF512B (BioGRID) [PMID 33961781].